Organism: Homo sapiens
Source: Enrichr library ENCODE TF ChIP-seq 2015
Set type: target genes near binding peaks of a transcription factor in ChIP experiments
Resource: http://genome.ucsc.edu/ENCODE/downloads.html

Genes (1431):
AACS, AAR2, ABCA12, ABCA5, ABCB7, ABCD1, ABCF2, ABCF3, ABHD14A, ABHD14A-ACY1, ABHD5, ABRAXAS2, ABT1, ACAD11, ACAT1, ACER2, ACER3, ACOT9, ACP2, ACTA2, ACTR3B, ACTR6, ACYP1, ADAM22, ADGRD1,
ADGRF3, ADH5, ADPRM, ADRB2, ADSL, AFF3, AFF4, AFG2A, AFMID, AGFG2, AGO1, AGPAT4, AGPS, AHCYL1, AIFM1, AIRIM, AK9, AKAP10, AKAP9, ALAS1, ALDH1B1, ALDOC, ALG11, ALG12, ALKBH5,
ALPK1, ANAPC1, ANAPC11, ANKRD10, ANKRD20A5P, ANKRD34A, ANKRD54, ANLN, ANO9, AP1B1, AP2B1, AP2M1, AP3B1, AP5M1, AP5S1, APC, APLF, APOBEC3F, APOL1, APOOL, ARAP2, ARB2A, AREL1, ARFGAP1, ARFGEF2,
ARHGAP12, ARHGAP18, ARHGEF18, ARHGEF39, ARMC1, ARMC5, ARMCX2, ARMCX3, ARMCX4, ARMCX6, ARSG, ARV1, ASB7, ASH2L, ASL, ASNSD1, ASPM, ATG101, ATG14, ATG2B, ATG4C, ATG4D, ATP10D, ATP2C1, ATP5PO,
ATP6AP1, ATP6AP2, ATP6V1C1, ATPAF2, ATR, AUH, AZIN2, B3GNT2, BAIAP2, BBS1, BBS4, BCAT2, BCKDHB, BCL2L12, BCL2L13, BCL2L2, BCL2L2-PABPN1, BEX4, BICRA, BIRC2, BLCAP, BLOC1S5, BLOC1S5-TXNDC5, BNIP3, BNIP3L,
BPNT2, BRF2, BRMS1, BSG, BTD, C14orf93, C15orf61, C16orf46, C1D, C1orf35, C1orf50, C1orf52, C22orf23, C2orf68, C3orf62, C5orf63, C6orf52, C6orf89, C7orf25, C8orf82, CABYR, CAGE1, CALCRL, CAMTA2, CANT1,
CARD16, CARD19, CATSPERE, CAVIN3, CBLL1, CBX1, CBX4, CCDC121, CCDC138, CCDC144BP, CCDC22, CCDC28A, CCDC34, CCDC43, CCDC7, CCDC80, CCDC9, CCL22, CCL4, CCL4L1, CCL4L2, CCNB1, CCNB1IP1, CCSER1, CCT6A2P,
CCZ1, CD19, CD52, CD79B, CD86, CDC40, CDC42EP4, CDC45, CDC6, CDK1, CDK7, CDKL5, CDKN1A, CDKN2AIP, CEACAM21, CEBPG, CENPH, CENPK, CENPO, CENPW, CEP19, CEP20, CEP350, CEP55, CEP63,
CEP68, CEP70, CEP78, CEP85, CETN3, CFAP298, CFAP68, CGRRF1, CHCHD1, CHMP7, CHTOP, CIAO1, CIAO3, CILK1, CIP2A, CIRSR, CLEC2D, CLIC2, CLN3, CLNK, CLTC, CMSS1, CNIH4, CNOT1, CNR2,
COA3, COA6, COG1, COG8, COMMD2, COMMD4, COMMD6, COQ5, COX11, COX16, COX6A1, COX6B1, COX7B, COXFA4, CPD, CPEB3, CPSF4, CRBN, CREB3L1, CRLF2, CRLF3, CRLS1, CRSP8P, CRTC1, CRYBB2P1,
CSGALNACT2, CSNK1A1P1, CSNK1G3, CSPP1, CSRP1, CST3, CSTF1, CSTF3, CSTPP1, CTDSPL2, CTNNAL1, CTNNB1, CTNNBL1, CTNS, CTR9, CUEDC1, CWC15, CWC22, CWF19L1, CWF19L2, CYB561D2, CYB5R5, CYTIP, DCAF15, DCAF16,
DCAF5, DCAF7, DCPH1, DDA1, DDX10, DDX19A, DDX31, DDX51, DDX52, DDX59, DDX60L, DENND5A, DGAT1, DGKE, DHDDS, DHODH, DLGAP1, DLGAP5, DLL4, DNA2, DNAJB6, DNAJB9, DNAJC13, DNAJC16, DNAJC24,
DNAJC25, DNAJC25-GNG10, DNAJC30, DNASE2, DNPH1, DOCK8, DPF2, DPH7, DPY19L2P2, DPYD, DR1, DRG2, DROSHA, DTWD1, DTWD2, DTYMK, DYNC1LI1, DYNC1LI2, DYNLT3, DYRK2, E2F7, EBP, ECHDC1, ECHS1, EDEM2,
EDF1, EDN1, EEFSEC, EFHD2, EFNA4, EGLN3, EHHADH, EID2, EID2B, EID3, EIF2S1, EIF2S3, EIF3C, EIF3F, EIF4EBP2, EIF4G3, ELK3, ELP4, EMC3, EMC6, ENC1, ENOX2, ENPP2, ENY2, EOLA2,
EP400, EPB41, EPOP, ERCC3, ERCC5, ERH, ERI1, ERICH1, ERRFI1, ESCO2, EXOC2, EXOC4, EXOC5, EXOSC1, EXOSC10, EZR, FAAP24, FAF2, FAHD1, FAM204A, FAM218A, FAM227B, FAM229B, FAM24B, FAM24B-CUZD1,
FAM32A, FAM43A, FAM50B, FAM66D, FAM90A1, FAN1, FANCB, FANCC, FANCM, FASTKD5, FBF1, FBXL17, FBXL20, FBXO21, FBXO34, FBXW11, FBXW8, FCGR2B, FCGR2C, FCHSD1, FCRL5, FDX2, FECH, FGD2, FGF7P6,
FIG4, FKBP1A, FKBP1A-SDCBP2, FLAD1, FLNB, FMNL2, FPGT, FPGT-TNNI3K, FRAT2, FRMD8, FYN, FZR1, G2E3, G6PC3, G6PD, GADD45G, GADD45GIP1, GALNS, GALNT4, GALT, GATC, GATD1, GBA2, GCAT, GDPD1,
GEMIN2, GEMIN4, GEMIN6, GEN1, GET1, GET3, GFI1, GFM2, GID8, GIGYF2, GLDC, GLRX3, GNB1, GNPDA1, GNRHR2, GON4L, GOPC, GOSR2, GPAM, GPATCH2, GPKOW, GPN3, GRAP, GRAP2, GRAPL,
GRPEL2, GSPT2, GSTM1, GSTT1, GTF2A1, GTF2H2C, GTF2H2C_2, GTF3C4, GTF3C6, GTPBP10, H1-1, H2AC20, H2BC11, HACL1, HADH, HAGH, HARS1, HARS2, HAUS3, HAUS5, HAVCR2, HAX1, HDIP1, HEATR5A, HEATR5B,
HECTD3, HELZ, HERC5, HES6, HIGD2A, HIGD2B, HJURP, HLTF, HMBOX1, HMCES, HMGB3, HMGCL, HMGXB4, HMOX1, HOTAIRM1, HOXB4, HPF1, HPS3, HSBP1, HSCB, HSD17B10, HSD17B11, HSD17B7, HSD17B7P2, HSPBAP1,
HSPE1, HSPE1-MOB4, HTRA4, HTT, IBTK, ID1, IDE, IDH2, IER3IP1, IER5L, IFI44, IFI6, IFIT2, IFT122, IFT57, IK, IKBIP, IL12RB1, IL12RB2, IL23R, IL6ST, IMMP1L, INPP5B, INPP5K, INTS8,
IREB2, IRS2, ISOC2, ITCH, ITGAV, ITGB2, ITGB3BP, ITPKB, ITSN2, JRK, JUP, KAT2A, KAT2B, KAT7, KAZALD1, KCNN3, KDM3A, KDM4B, KDM5B, KIAA1143, KIF15, KIF20B, KIF23, KIF2C, KLC1,
KLF2, KLHL20, KLHL24, KLHL26, KLHL42, KLHL7, KMT5C, KNL1, KPNA5, KRABD4, L3MBTL2, LATS1, LCMT1, LEKR1, LEO1, LETM2, LETMD1, LGALS8-AS1, LHFPL1, LIG4, LILRA2, LIMK2, LIN7C, LINC00426, LIPH,
LMAN2L, LOC100129858, LOC100130522, LOC100130691, LOC100131067, LOC100131234, LOC100131733, LOC100132352, LOC100132707, LOC100134713, LOC100286844, LOC100287765, LOC100288181, LOC100288846, LOC100293516, LOC100306951, LOC100505549, LOC100505687, LOC100506963, LOC100507053, LOC100507156, LOC100507240, LOC100507392, LOC100507404, LOC100507600,
LOC100507634, LOC253039, LOC254128, LOC255512, LOC283194, LOC283922, LOC284408, LOC339803, LOC339874, LOC340037, LOC389247, LOC399815, LOC401397, LOC401588, LOC440288, LOC550643, LOC644656, LOC644714, LOC645166, LOC646626, LOC654342, LOC728024, LOC728558, LOC729176, LOC730101,
LPCAT3, LRBA, LRIG2, LRRC40, LRRC47, LRRC8B, LRRFIP2, LRRIQ3, LRRK2, LRWD1, LTA4H, LUC7L3, LUZP1, LY9, LYAR, MAGEH1, MAN2B2, MAP1S, MAP2K1, MAP2K2, MAP2K3, MAP3K13, MAP3K7, MAPK8IP3, MAPKBP1,
MARK3, MARS2, MAST2, MAX, MBD4, MBD5, MBNL2, MBTPS2, MCAT, MCCC2, MCM8, MCU, MDH2, MED1, MED12, MED21, MED30, MED7, MED8, MEGF8, MELK, MEOX1, MESD, METTL13, METTL14,
METTL15, METTL25, METTL27, METTL2A, METTL2B, METTL5, METTL6, MIA3, MIGA1, MIR103A2, MIR20A, MIR2110, MIR3124, MIR3184, MIR3615, MIR3917, MIR3928, MIR423, MIR4521, MIR4707, MIR4710, MIR4767, MIR645, MIR658, MIR766,
MIS18A, MLLT3, MND1, MNDA, MOCS2, MON2, MORC2-AS1, MPV17, MRNIP, MRPL1, MRPL2, MRPL22, MRPL33, MRPL35, MRPL37, MRPL39, MRPL43, MRPL44, MRPL52, MRPS10, MRPS18A, MRPS24, MRPS31, MRPS5, MRS2,
MSH2, MT1X, MT2A, MTF2, MTG2, MTHFD1, MTHFD2L, MTMR2, MTNAP1, MTRF1L, MYBL2, MYNN, NAA16, NAA20, NABP1, NABP2, NADK2, NADSYN1, NAE1, NAGA, NAPSB, NARS2, NAT9, NBAS, NBPF11,
NCK1, NCKAP1L, NCKAP5L, NCOA3, NDUFA2, NDUFA5, NDUFA9, NDUFAB1, NDUFAF2, NDUFAF6, NDUFB10, NDUFB5, NDUFB6, NENF, NET1, NFE2L1, NFS1, NHERF1, NHLRC3, NIBAN3, NIP7, NLRP1, NOL6, NOL9, NOP53,
NOPCHAP1, NPHP1, NPHP4, NPRL3, NPTN, NQO1, NR1H2, NR6A1, NRARP, NSL1, NSMCE1, NSMCE2, NSUN6, NT5DC3, NUDT13, NUDT17, NUDT2, NUDT21, NUDT3, NUFIP1, NUP107, NUP160, NUP43, NUP62CL, NUP85,
OAS3, OASL, OAT, OCIAD2, OFD1, OGFOD3, OLA1, OPN3, ORC3, OSBPL11, OSR2, OTUD3, OTUD6B, OTUD7B, OXSM, PABIR1, PABIR3, PACS2, PAK4, PALS2, PAPOLA, PARL, PARP10, PBK, PCYOX1,
PCYT1A, PDCD2L, PDHA1, PDLIM5, PDPK1, PDZD11, PEX11B, PEX3, PFDN1, PFKFB2, PFKFB3, PGBD1, PGRMC1, PHB1, PHF21A, PHF6, PHKB, PHRF1, PI4KAP2, PIAS2, PICK1, PIF1, PIGA, PIGC, PIGH,
PIGT, PIH1D1, PIP4K2C, PITPNA, PJA2, PKIA, PKIG, PKN2, PLAGL1, PLD3, PLEKHM1P1, PLK1, PLK3, PLRG1, PMF1, PMF1-BGLAP, POF1B, POFUT2, POLE4, POLK, POLQ, POLR1E, POLR1F, POLR2F, POLR3A,
POLR3F, POLR3GL, POP1, POP5, POR, PPHLN1, PPM1G, PPP1CC, PPP1R7, PPP2CA, PPP2R1B, PRELID3A, PRICKLE3, PRKCB, PRORSD1P, PRPF18, PRPSAP2, PRR14, PRUNE1, PSMA2, PSMA3-AS1, PSMB6, PSMC1, PSMD11, PSMD9,
PSME3, PSMG1, PTCD1, PTCD2, PTENP1, PTPN11, PTPRC, PTRH1, PTS, PURPL, PUS7, PWP2, QRSL1, R3HCC1, R3HDM4, RAB11B, RAB28, RAB8B, RABEPK, RABGAP1L, RABGGTA, RAC1, RAD18, RAD21-AS1, RAD51C,
RADX, RANBP3, RANBP6, RARS2, RBBP5, RBBP9, RBIS, RBM17, RBM25, RBM45, RCBTB1, RECQL, RECQL5, RELL1, RETREG3, RFC1, RFC5, RGP1, RGS14, RGS2, RHEBL1, RHOV, RICTOR, RIDA, RIN3,
RINL, RINT1, RIOK1, RLF, RMI2, RMND1, RNASEH2A, RND1, RNF115, RNF139, RNF141, RNF149, RNF185, RNF20, RNF25, RNF26, RNF32, RNF32-DT, RNF8, RNU4ATAC, RNU5D-1, RNU5E-1, RNU6ATAC, RPAP1, RPE,
RPF2, RPL39L, RPRD1A, RPS6KC1, RPSA2, RPUSD2, RRP15, RRS1, RSAD1, RSL1D1, RSRC2, RTCA, RTL8A, RTN4IP1, RTRAF, RUFY4, RUVBL1, RWDD2A, S100A13, SAAL1, SAP30BP, SAR1A, SAR1B, SART1, SASS6,
SAT2, SBNO2, SC5D, SCAMP3, SCAND2P, SCO1, SDC4, SDHAF4, SDHC, SDSL, SEC22B, SEC24A, SEMA6A, SEPTIN10, SEPTIN7, SERINC3, SETDB1, SETDB2, SFT2D2, SGPP1, SGTB, SH3BGR, SHB, SHKBP1, SHLD1,
SHQ1, SIGMAR1, SIKE1, SIPA1L3, SIRT6, SLAMF7, SLC19A2, SLC25A15, SLC25A16, SLC25A36, SLC25A4, SLC25A44, SLC25A46, SLC26A6, SLC29A3, SLC2A8, SLC33A2, SLC35A3, SLC35F5, SLC35G1, SLC36A1, SLC37A2, SLC38A6, SLC39A14, SLC43A2,
SLC5A6, SLC67A2, SLC9A9, SLC9C1, SLCO4A1, SLFN11, SLFN12L, SLIRP-OT1, SLTM, SMAD1, SMDT1, SMG8, SMIM11, SMIM8, SMPD1, SNAI1, SNAPC1, SNAPC2, SNAPIN, SNORA18, SNORA25, SNORA40, SNORA80E, SNORD53, SNORD80,
SNRNP48, SNX1, SNX14, SNX20, SNX29, SOAT1, SP3, SPAG8, SPATA2, SPATA2L, SPC24, SPCS2, SPICE1, SPIN2B, SPIN3, SPRED2, SPRY4, SPSB1, SPTLC1, SQOR, SREBF1, SRP19, SRSF11, ST3GAL3, STAM,
STARD3NL, STAT2, STK36, STK38, STOML1, STOML2, STXBP4, STYX, SUCLA2, SUFU, SUMF1, SUMO1, SUMO1P3, SUOX, SUPT16H, SUPT3H, SURF2, SYAP1, SYCE2, SYNE2, SYNJ1, SYS1, SYS1-DBNDD2, TACC3, TACR1,
TAF11, TAF1B, TAF8, TALDO1, TAMALIN, TAOK2, TASP1, TATDN3, TAX1BP3, TBC1D10C, TBC1D20, TBC1D31, TBC1D7, TBCE, TBX21, TBXAS1, TCAF1, TCEA1, TCEAL4, TCEAL8, TCTN1, TDG, TDP2, TEFM, TENT5A,
TERF1, TESK2, TFB1M, TFDP2, TFIP11, TGFB3, TGS1, THADA, THAP5, THAP9, THOC2, THRAP3, THYN1, TIMM17A, TIMM22, TIMM9, TJAP1, TK1, TLE4, TLR7, TM2D2, TM9SF2, TMEM106B, TMEM117, TMEM120A,
TMEM126A, TMEM131, TMEM134, TMEM14A, TMEM156, TMEM161A, TMEM165, TMEM167A, TMEM177, TMEM203, TMEM256, TMEM256-PLSCR3, TMEM39A, TMEM39B, TMEM41B, TMEM53, TMEM60, TMEM94, TNFRSF14, TOB2P1, TOMM20L, TOMM22, TOMM40, TOP3B, TOR1A,
TOR1B, TP53RK, TP53TG1, TPRKB, TPST1, TRAIP, TRAPPC2, TRAPPC2L, TRIAP1, TRIM21, TRIM61, TRIM68, TRIP11, TRMT1, TRMT10C, TRMT5, TRMT6, TRPC4AP, TSG101, TSN, TSPAN14, TSPYL5, TSR2, TTC1, TTC14,
TTC21B, TTC27, TTF1, TTK, TUBB2A, TUBGCP4, TWF1, TWSG1, TXK, TXLNB, TXNL1, TXNL4A, TYK2, TYW1B, UAP1L1, UBA3, UBA7, UBAP1, UBAP2, UBE2A, UBE2D1, UBE2D4, UBE2N, UBE2T, UBE3D,
UBE4A, UBE4B, UBL7, UBLCP1, UBOX5, UBR1, UBXN2A, UGDH, ULBP2, ULK1, UNC93B1, UPF1, UPF2, UPF3A, UPK3BL1, UQCC2, UQCRC1, UQCRHL, URB2, URGCP, URM1, USB1, USP15, USP21, USP24,
USP46, USP51, UTP14A, UTP25, UTP6, VCF2, VCL, VCPKMT, VMAC, VNN2, VPS33A, VPS37C, VPS41, VPS50, VPS53, VTA1, VWA5A, WAS, WASHC2A, WASHC2C, WASHC5, WBP11, WDFY1, WDPCP, WDR18,
WDR20, WDR31, WDR45, WDR48, WDR53, WDR76, WDR89, WRNIP1, XIST, XPR1, XRCC2, XRCC4, XRRA1, XTBD1, YAE1, YARS1, YEATS2, YIPF5, YKT6, ZBED11, ZBED8, ZBTB3, ZBTB49, ZBTB6, ZBTB7A,
ZC3H7B, ZC3HAV1L, ZC3HC1, ZCCHC17, ZCCHC4, ZCCHC9, ZCRB1, ZDHHC5, ZFHX2, ZFP41, ZFYVE26, ZKSCAN7, ZKSCAN8, ZMAT2, ZMAT3, ZNF14, ZNF155, ZNF174, ZNF182, ZNF197, ZNF20, ZNF211, ZNF221, ZNF222, ZNF227,
ZNF233, ZNF256, ZNF26, ZNF266, ZNF281, ZNF304, ZNF318, ZNF345, ZNF346, ZNF347, ZNF35, ZNF354A, ZNF354B, ZNF382, ZNF408, ZNF41, ZNF426, ZNF436-AS1, ZNF440, ZNF442, ZNF445, ZNF45, ZNF460, ZNF461, ZNF484,
ZNF491, ZNF493, ZNF500, ZNF510, ZNF517, ZNF526, ZNF527, ZNF528, ZNF529, ZNF530, ZNF546, ZNF559-ZNF177, ZNF562, ZNF568, ZNF57, ZNF582, ZNF585B, ZNF605, ZNF610, ZNF614, ZNF619, ZNF629, ZNF653, ZNF660, ZNF674,
ZNF684, ZNF691, ZNF696, ZNF706, ZNF709, ZNF726, ZNF749, ZNF770, ZNF771, ZNF784, ZNF788P, ZNF791, ZNF813, ZNF821, ZNF823, ZNF826P, ZNF829, ZNF837, ZNF843, ZNF844, ZNF846, ZNF890P, ZNHIT6, ZSCAN12, ZSCAN16,
ZSCAN21, ZSCAN23, ZSCAN9, ZSWIM3, ZSWIM6, ZW10

Gene list: POLR2AphosphoS5 GM12878 hg19
